Glc2Man9GlcNAc2 oligosaccharide glucosidase activity
Bos taurus, Gene Ontology annotations

Catalysis of the reaction: Glc(2)Man(9)GlcNAc(2)-[protein] + H2O = GlcMan(9)GlcNAc(2)-[protein] + beta-D-glucopyranose.

Identifier: GO:0106407
Parent terms: is a alpha-glucosidase activity
Aspect: molecular function
Evidence codes: IEA electronic annotation

Genes annotated directly (1):
- GANAB (glucosidase II alpha subunit): enables, IEA
